PIERCE1 (Homo sapiens): relations recorded in curated interaction databases

PIERCE1 interacts with FHL3 (IntAct/BioGRID) [PMID 25416956, 32296183]; HSPA8 (IntAct/BioGRID) [PMID 28514442].